Sapovirus Hu/GI.2/BR-DF01/BRA/2009 full_polyprotein 1..2290
Homo sapiens, Enrichr library Virus-Host PPI P-HIPSTer 2020

Set type: human proteins that interact, or are predicted to interact, with a virus or viral protein
Resource: http://phipster.org/

Genes (45):
- APP (amyloid beta precursor protein)
- ARRB2 (arrestin beta 2)
- ATM (ATM serine/threonine kinase)
- BRCA1 (BRCA1 DNA repair associated)
- CTNNB1 (catenin beta 1)
- DNAL4 (dynein axonemal light chain 4)
- DYNLL1 (dynein light chain LC8-type 1)
- DYNLL2 (dynein light chain LC8-type 2)
- ELAVL1 (ELAV like RNA binding protein 1)
- EP300 (EP300 lysine acetyltransferase)
- ESR1 (estrogen receptor 1)
- EZR (ezrin)
- FN1 (fibronectin 1)
- GRB2 (growth factor receptor bound protein 2)
- ITGA4 (integrin subunit alpha 4)
- MDM2 (MDM2 proto-oncogene)
- MSN (moesin)
- NDUFA9 (NADH:ubiquinone oxidoreductase subunit A9)
- NPM1 (nucleophosmin 1)
- PAICS (phosphoribosylaminoimidazole carboxylase and phosphoribosylaminoimidazolesuccinocarboxamide synthase)
- PSMC1 (proteasome 26S subunit, ATPase 1)
- PSMC2 (proteasome 26S subunit, ATPase 2)
- PSMC3 (proteasome 26S subunit, ATPase 3)
- PSMC4 (proteasome 26S subunit, ATPase 4)
- PSMD1 (proteasome 26S subunit, non-ATPase 1)
- PSMD4 (proteasome 26S subunit ubiquitin receptor, non-ATPase 4)
- RAD23B (RAD23 nucleotide excision repair protein B)
- RB1 (RB transcriptional corepressor 1)
- RBL1 (RB transcriptional corepressor like 1)
- RBL2 (RB transcriptional corepressor like 2)
- SFN (stratifin)
- SRC (SRC proto-oncogene, non-receptor tyrosine kinase)
- STAT1 (signal transducer and activator of transcription 1)
- STAT3 (signal transducer and activator of transcription 3)
- TERF1 (telomeric repeat binding factor 1)
- TERF2 (telomeric repeat binding factor 2)
- VARS1 (valyl-tRNA synthetase 1)
- VCAM1 (vascular cell adhesion molecule 1)
- VCP (valosin containing protein)
- YWHAB (tyrosine 3-monooxygenase/tryptophan 5-monooxygenase activation protein beta)
- YWHAE (tyrosine 3-monooxygenase/tryptophan 5-monooxygenase activation protein epsilon)
- YWHAG (tyrosine 3-monooxygenase/tryptophan 5-monooxygenase activation protein gamma)
- YWHAH (tyrosine 3-monooxygenase/tryptophan 5-monooxygenase activation protein eta)
- YWHAQ (tyrosine 3-monooxygenase/tryptophan 5-monooxygenase activation protein theta)
- YWHAZ (tyrosine 3-monooxygenase/tryptophan 5-monooxygenase activation protein zeta)
